Disease: syndromic X-linked intellectual disability type 10
Species: Homo sapiens
Database: Rat Genome Database disease ontology annotations
Description: A syndromic X-linked intellectual disability characterized by mild intellectual deficit associated with choreoathetosis and abnormal behaviour that has material basis in mutation in the HSD17B10 gene on chromosome Xp11.22.
Identifier: DOID:0060810
Synonyms: 17beta-hydroxysteroid dehydrogenase type 10 deficiency; 17-Beta-Hydroxysteroid Dehydrogenase X Deficiency; 2-Methyl-3-Hydroxybutyric Aciduria; 2-Methyl-3-Hydroxybutyryl-CoA Dehydrogenase Deficiency; 3-Hydroxy-2-Methylbutyryl-CoA Dehydrogenase Deficiency; 3-Hydroxyacyl-CoA Dehydrogenase II Deficiency
Parent terms: is a syndromic X-linked intellectual disability; is a lipid metabolism disorder; is a Dyskinesias
Evidence codes: EXP inferred from experiment; IAGP association of genotype and phenotype

Genes annotated directly (1):
- HSD17B10 (hydroxysteroid 17-beta dehydrogenase 10): EXP from CTD PMID:25526675; IAGP from ClinVar; IAGP from OMIM; 4 more
